Organism: Mus musculus
Source: MSigDB 2026.2.Mm, GO biological process

Members (6):
- Dpys (dihydropyrimidinase)
- Fos (Fos proto-oncogene, AP-1 transcription factor subunit)
- Jun (Jun proto-oncogene, AP-1 transcription factor subunit)
- Slc39a4 (solute carrier family 39 (zinc transporter), member 4)
- Slc39a5 (solute carrier family 39 (metal ion transporter), member 5)
- Tnfrsf11a (tumor necrosis factor receptor superfamily, member 11a, NFKB activator)

Set: GOBP_RESPONSE_TO_ZINC_ION_STARVATION
response to zinc ion starvation
Exact source: GO:0120127
